Gene list: PMC3470785-NIHMS377161-supplement-3.pdf-102-GATA5 GATA5
Species: Homo sapiens
Database: Enrichr library Rummagene transcription factors
Study: PMC3470785
Set type: gene sets mined from supplementary tables of open-access papers
Resource: https://rummagene.com/

Genes (35):
CTNNB1 LINGO2 GYS2 QRSL1 RNF14 FAIM HSPE1 MLLT6 AGRP ODC1 GRB2 OXCT2 TSNAXIP1 NAT2 MIS18BP1 SPATA6 DDC CBX6 MORC1 EZR SPRR3 SIN3A EID2 BUD23 ASF1A
SYN2 CALCOCO2 TEF DSC1 ATP2C1 CDK10 CYSTM1 NAT1 RELA ATP6V0A2
